# abnormal peripheral nervous system regeneration

Organism: Mus musculus (genes given as human orthologs)
Source: Harmonizome dataset MPO Gene-Phenotype Associations
Set type: phenotype
Association: gene-phenotype associations from phenotyping studies of knockout mice
Measurement: association by various assays depending on phenotype

changes in the ability or inability of healthy peripheral nervous system tissue to regenerate following injury or disease (Mammalian Phenotype Ontology, MP_0004220)

Genes (11):
C3, CD36, FOLH1, LARGE1, NGFR, NOS1, NOS2, NTRK2, PTPRF, SCYL1, SERPINE2

Link: http://www.informatics.jax.org/searches/Phat.cgi?id=MP:0004220
